# positive regulation of transcription from rna polymerase ii promoter

Organism: Homo sapiens
Source: Harmonizome dataset GO Biological Process Annotations 2015
Set type: biological process

Any process that activates or increases the frequency, rate or extent of transcription from an RNA polymerase II promoter. (Gene Ontology, GO_0045944)

Genes (907):
MAML1, NCOA3, AKIRIN2, BLOC1S2, KDM3A, CREB3, HDAC1, FHL5, APP, HSF2, PRKN, IRF2, BTG2, NR1I2, SIN3A, FOXH1, MCIDAS, KLF12, IL26, JADE1, SP7, BARX2, WWTR1, EYA1, NFE2L1,
LUM, PTF1A, ATF2, SOX11, ATF6, PBX2, CKAP2, EAF2, FOXC1, FGF2, BRCA1, HOXA7, ZFAT, NFAT5, RUNX1, USP16, FOXA3, RARG, ZSCAN21, NOD2, HAND2, SOX9, NANOG, IGF1, EGR2,
JAK3, CDK9, SMARCB1, PAX6, INHBA, CDK5RAP3, IKZF2, ASCL1, OSR2, RB1, SCX, WNT3A, STING1, GALR2, FGFR2, FLCN, FOXA1, HMGB1, NFKBIA, MC1R, PROX1, BSX, RARA, RUNX2, NIPBL,
HMGB2, POU2F1, MEF2D, SALL1, IFNB1, TBR1, WNT7A, DDX3X, HHEX, TP63, ARID3B, MAFB, CENPK, TNFSF11, BMAL2, TNF, MEOX1, ACVRL1, NKX2-2, SOX10, HIPK2, PGR, CCDC62, PPARGC1A, TCF7L2,
HMGA2, MYOCD, MBTPS2, CEBPA, FSHB, TSC2, MEN1, PHOX2B, VSX2, FOXJ2, MYSM1, NEUROG3, SATB2, SKI, BACH1, TCF3, CDK7, TBX5, FUBP3, ZIC3, ELF4, PITX3, SUPT4H1, AR, CAND1,
PLAG1, POU3F3, MEF2C, ONECUT1, PARK7, THRB, SSBP3, CDX1, CTR9, SIX6, CRIPTO, XRCC6, PRPF6, PRKD1, TET1, SLC30A9, ASXL1, UBE3A, NFYA, RHOQ, KPNA6, DLX5, PAX1, WNT10B, NFKB1,
RELB, PIAS2, MYDGF, GATA4, ATXN7, BCL11B, HIF1A, POU5F1, NFE2L2, BCL9L, POU4F2, IRF2BPL, PDX1, MAP2K1, ABLIM1, SREBF2, ATOH1, LMX1B, RTRAF, HAX1, LRP6, MTA2, TFAP2C, PAXBP1, IRF8,
GLIS2, TCF4, GSK3A, NRIP1, BCL2L12, FOXF1, LMO1, TCF12, CSRNP3, MYOG, NRL, ZNF750, TP53BP1, TBX20, SMAD7, GNL3, CAMTA2, SPIC, CBFA2T2, RPRD1B, MED1, ABRA, IRF1, MED13, ACVR1,
TLR3, NCOA1, CD3D, NR1I3, FGF10, ASXL2, HAND1, CREB3L4, HDAC5, DBP, ABHD14B, HGF, CDON, RPS6KA4, EAPP, KLF2, IFT74, ARNT, BMP4, HRAS, UBB, SOX8, CNBP, TTC5, KAT2B,
PAX7, OTX2, EN1, AHRR, ZFPM2, CXCL10, ARID3C, CYTL1, BMP2, EBF2, HEY1, ARF4, ATRX, CDK8, MAVS, CDC73, CEBPB, SMYD3, CEBPD, RXRA, NR6A1, RBPJ, MED14, SHH, ELF3,
GSK3B, PITX1, MYO6, LPIN1, IKZF4, NCOA7, CBFB, DMRT1, RNF4, PAXIP1, LHX2, MED10, NFIA, RUVBL2, HELZ2, ISL1, FOS, KLF13, PARP1, AATF, CDX4, ETV5, SMAD2, HCFC1, DRD3,
HES1, MYF5, MAML3, PIK3R1, MYF6, F2RL1, NEUROG1, SUPT5H, FOXC2, IL17F, VDR, SIX4, MED12L, NOTCH1, CNOT7, AGRN, BCL9, MYBL2, NOTCH4, OGT, RELA, RXRG, DDX17, HOXB1, ZNF746,
TXK, EGR1, MED17, ELF5, ESRRG, NKX6-1, HDAC3, IFI16, POU2F3, KDM1A, ITGA6, SMARCC1, TCEA1, WNT1, TEAD2, GATA1, CCNT1, SPDEF, SETD3, FSTL3, NR1H2, YAP1, ONECUT3, ELOC, CREB3L1,
TAF9, KLF15, ELK3, NFATC1, SMO, MIXL1, MET, NFKB2, NKX2-8, CASK, STAT5A, KLF5, OSM, SMAD4, NUFIP1, NCK1, HNF1A, CD28, TFE3, DLX2, BMP3, HDGFL1, TBX19, EOMES, CELA1,
PLAGL1, PER1, FOXK2, EPCAM, ETS2, FOXO3, HSPA5, ARRB1, GTF2H1, ZNF384, RNF111, EP300, FADD, AGO1, TAF7, CRTC1, CEBPG, HEYL, LIF, CCNT2, ACVR1B, CUX1, CTBP2, CCNH, PAX5,
LPIN2, NTF3, GLMP, HES5, ATF5, GALR3, MSGN1, PPP1R12A, TNIP1, MRTFA, IGF2, PRDM9, HSF4, MESP1, CREB3L3, RIPK2, CIITA, PPARG, ADIRF, ZNF148, MYC, ETS1, CTNNB1, NR4A2, TBX1,
PID1, IFNG, ETV2, MTF2, FOXD1, EHF, TNFRSF1A, SIX1, CLOCK, IKBKB, INSIG1, DDIT3, HEY2, VEGFA, SMAD3, BMP5, TET2, NR2E1, RXRB, STAT4, HOXA13, HOXA1, GLI3, GSX1, SETSIP,
MKX, HOXD9, ETV1, AKNA, NFATC2IP, SERPINF2, TFAP2B, HYAL2, HOXC13, DAB2, GRIN1, ABLIM3, NFATC2, UBA52, RPS6KA1, RLF, MESP2, POMC, RIPK1, CREB5, STAT6, NKX2-5, FGF4, EIF2A, HOXC11,
TCF21, GATA5, ZBTB38, H2AZ1, ITGA8, HNRNPK, STK16, ZEB1, PAX8, RBM15, PAX2, E2F4, LDB1, MECOM, WDR5, INO80, RPS27A, TFAP2E, RFX4, PELP1, SRF, SPAG8, NR2E3, ATF4, HOXD13,
CREM, FOXD3, CCN1, MEOX2, NFATC4, ZMIZ1, PPRC1, DDX41, HDAC2, JUND, SIRT2, SOX17, TBK1, ZBED3, ATF1, SLC9A1, ESRRA, SOX5, HEXB, PUS1, PTH, RORA, MEF2A, HOXD10, NKX2-1,
ERCC3, TET3, RGCC, TARDBP, GAL, GRHL2, VGLL2, DRD2, SMARCA4, CSRNP1, KMT2D, CDH13, NR1H3, RBL1, MAFA, PKD1, REL, SREBF1, CTCFL, ABLIM2, GREM1, ARNT2, P2RY1, IL6, GPER1,
IGBP1, TEF, OTX1, NRF1, ESRRB, AHR, GTF2A2, DDX5, POU3F2, FOXO1, RNASEL, CARF, ZFPM1, IKZF1, HJV, MAML2, ZNF639, TERT, DHX36, AIRE, CSRP3, HOXB9, IHH, SETX, PPARA,
TFAP2D, RPS6KA5, TNIP2, NR4A3, TGFB1, IKBKG, EDN1, IL2, FOXP3, SAFB, PHOX2A, IL23A, PHIP, SFRP2, CREB1, SLC40A1, HSF1, CEBPZ, CREBBP, GLIS1, PITX2, TWIST1, CRLF3, CHD8, SHOX2,
KAT2A, ADCYAP1, CBFA2T3, KAT5, ZMIZ2, TP73, SKIC8, NKX3-1, SPI1, NPAS2, LEF1, GATA2, POU1F1, CHP2, MT3, ESR1, GCG, MYCN, PPARGC1B, NFIB, POU4F3, TAL1, WBP2, THRAP3, ATF3,
EPAS1, HOXB4, NEUROD2, FOXF2, SIRT1, ETV4, FLI1, SLC11A1, NCOA6, CSRNP2, PROP1, INSIG2, SCAP, FOXA2, MAPK14, ATAD2B, NAMPT, FGF1, CEBPE, PFN1, RAX, MLLT10, ONECUT2, PLAC8, CCNC,
PAX3, MED12, GDF2, TLR9, PPP3R1, CSF3, ANKAR, TBL1X, MED21, DCAF6, GLI1, IRF4, GDNF, OSR1, PIK3R2, MEIS2, PRKDC, MAF, STAT5B, TEAD3, PPP3CB, ZPR1, HOXB5, GLI2, KLF4,
GATA3, TBL1XR1, ID4, BCL3, ELK1, MYB, SOX12, LMO4, RFXANK, NR2C2, ZEB2, BMP6, E2F8, SALL4, FHOD1, NR3C1, STAT3, SOX2, AKT1, CRX, ARMCX3, RFX6, SOX4, FUBP1, ATAD2,
MLXIPL, ITGB1BP1, POU3F1, WNT5A, NEUROD1, MUC1, BRD4, CITED2, NKX2-3, NCOA2, ARHGEF2, HNF1B, ARID3A, TAF1, TGFB3, MAMSTR, FOXL2, NPAS4, AAMDC, IL25, ZNF268, HOXA5, HES3, IL17A, GATA6,
CREB3L2, IL11, MED6, GTF2F1, RPS6KA3, TFAM, SBNO2, TRIAP1, SMARCA2, CD40, NR5A2, TBX6, TLR4, ID2, ASH2L, EN2, NLRC5, MCF2L, ELL, MEIS3, HOXA2, KDM6B, ATF6B, USF1, NFATC3,
IRF7, BARHL2, CHD6, EVX1, FOXI1, MITF, IL1B, GABPB1, LPIN3, CAPRIN2, NOS1, SKAP1, POU4F1, IL4, TFDP2, SERPINE1, ADRB2, CAVIN4, SP1, PBX1, IRF5, NR2F1, RBMX, SOX15, CAMK1,
PKNOX1, JAK2, STAT1, TFAP2A, TNFSF8, ELF1, NODAL, PAX9, MAP2K5, NFIC, MSX1, UHRF1, KMT2A, ANKRD1, GLIS3, NOG, ZNF462, NHLH2, MTF1, MAZ, TCEA2, RNF10, BCAS3, LHX3, TP53,
PYGO1, FOXM1, SMAD1, SIX2, NCK2, MORF4L2, ARID5A, AHI1, FZD8, PRKD2, WT1, MED25, LDB2, JUP, ALX4, HNF4A, ASH1L, LILRB1, SS18, E2F7, IL10, ALX1, SENP2, HELT, DLL1,
NHLH1, TBXT, BHLHA15, COPS5, GABPA, JUNB, RTF1, E2F1, SUB1, MAPK3, MYOD1, DAB2IP, SIX3, TLR2, S1PR1, ARID4A, DLX3, PPP3CA, ZNF292, PF4, SMAD5, SNW1, RIGI, LMO2, BEX1,
TLX1, BMP7, AGO2, PKD2, GALR1, ERCC2, FOXJ1, PLAGL2, BARHL1, ATXN1, GRHL3, GCM1, MICAL2, SENP1, E2F5, SUPT6H, YBX1, TNKS, MZF1, TAF2, CALCOCO1, TFAP4, DDN, IL33, CGA,
BMAL1, PAF1, NFIX, WNT2, SOX18, NR4A1, TRAF6, CRTC2, EGFR, XBP1, PLA2G1B, UTF1, MNAT1, HOXD8, SOX6, HDAC4, NR1H4, IL1A, GRHL1, EIF2AK3, JAG1, PLSCR1, NOBOX, CRTC3, JUN,
GABPB2, MEIS1, RFX3, LRP5, RARB, LEO1, EPC1, USF2, APBB1, ETV6, CHUK, FZD5, SQSTM1, MOSPD1, ARID4B, WWOX, NR5A1, MRTFB, NPNT, ELL3, MAPK7, MYBL1, TFDP1, TCF7L1, CDKN2B,
TFEB, UBC, TOP2A, NEUROD6, NEUROG2, THRA, HOXA10

Link: http://amigo.geneontology.org/amigo/term/GO:0045944
